KASUMI2
Homo sapiens, Harmonizome dataset CCLE Cell Line Gene CNV Profiles

Set type: cell line
Association: gene-cell line associations by copy number variation of gene across cell lines
Measurement: copy number variation by microarray

High copy number (19):
PKP1, EFCAB7, CNTNAP2, APBA1, LOC100272216, GTF2H2C, GTF2H2C_2, DLGAP4, LOC339975, OCLN, CLDN14, ZBTB3, GUSBP3, GOLPH3, KRTAP4-7, TCAF2, LARGE1, UNC5D, OR2T29

Low copy number (608):
LOC728989, CNOT2, SPHKAP, MCM9, SH2D1B, NBPF11, GRIN2D, GRWD1, MAGEF1, TMEM207, GMNC, SNAR-I, GUSBP10, MIR944, SNHG33, ATP11B, B3GNT5, MCCC1, LAMP3, FLJ46066, USP13, MRPL47, NDUFB5, TTC14, MIR4765,
MIR558, LCLAT1, FKBP9P1, CLDN1, CCDC50, PYDC2, ABCF3, DVL3, CAMK2N2, ABCC5-AS1, HTR3D, EIF4G1, PSMD2, SNORD66, EIF2B5, CHRD, THPO, HTR3E, CLCN2, FAM131A, POLR2H, EHHADH-AS1, C3orf70, EPHB3, SNORA15,
CCT6A, PSPH, CHCHD2, NUPR2, PHKG1, SUMF2, MRPS17, ZNF713, DKFZp434L192, ADK, CLDN16, RSPO2, LOC650226, C18orf61, EHHADH, ZNF716, EHD3, DCUN1D1, SOX2, MCF2L2, ACTL6A, CCDC39, LOC100271832, BCHE, PARL,
OSTN, DNAJC19, MIR1224, VWA5B2, ALG3, ABCC5, MAP6D1, HTR3C, SEPTIN14, SST, RTP2, LOC100131635, RTP4, RPL39L, TBCCD1, AHSG, FETUB, CRYGS, LOC253573, HRG, ADIPOQ, ADIPOQ-AS1, SNORA63, SNORD2, SNORA4,
SNORA81, MIR1248, EIF4A2, RFC4, P3H2, DPY30, SLC30A6, SPAST, YIPF4, NLRC4, NIPSNAP2, SRD5A2, ZNF479, UTS2B, CDC14C, CFAP144P1, POU6F2-AS1, PEX5L, LBH, AP2M1, ECE2, FXR1, KLHL24, EGFR-AS1, SEC61G,
BCL6, MRPL32, C7orf25, PSMA2, RTP1, MASP1, MRPS24, MIR3943, LOC100506895, BLVRA, VOPP1, RASA4CP, SPDYE1, SELENOF, LINC00957, UBE2D4, POLR2J4, OGDH, POLM, AEBP1, MIR4649, GCK, DBNL, POLD2, MYL7,
PGAM2, YKT6, DDX56, TMED4, PPIA, MIR4657, H2AZ2, NUDCD3, CAMK2B, NMRAL2P, RALA, LOC646999, YAE1, RPS2P32, MALSU1, CBX3, INHBA, NFE2L3, HNRNPA2B1, LINC00265, GPNMB, NUP42, SNORD93, TOMM7, IL6,
LOC100506178, URGCP-MRPS24, URGCP, STMND1, IGF2BP2-AS1, SENP2, VPS41, TRA2B, SUN3, HUS1, C7orf57, UPP1, PKD1L1-AS1, TPRG1-AS2, CRHR2, GARS1, LOC401320, MIR550B1, MIR550A1, GGCT, ZNRF2, DKFZP586I1420, AQP1, INMT, SNX10,
LINC00525, LINC02902, LSM5, LOC100130673, HOXA6, HOXA3, HOXA7, HOXA4, MIR196B, HOXA1, HOTAIRM1, HOXA2, HOXA10, HOXA10-HOXA9, HOXA5, HOXA10-AS, HOXA-AS3, HOXA9, LINC02860, SKAP2, RP9P, PRR15, RP9, TRIL, SRRM3,
NT5C3A, ZNRF2P1, MIR550B2, LINC00997, MIR550A2, KBTBD2, MIR181A1HG, VPS8, LPP-AS2, FLJ42393, BIRC6, MTURN, FKBP14, HS2ST1, SNHG15, SNORA9, PURB, MYO1G, NACAD, SNORA5C, SNORA5B, SNORA5A, RAMP3, NPC1L1, SEPTIN7P2,
RNY5, ADCY1, IGFBP3, IGFBP1, ZMIZ2, MIR550A3, DNAJB11, KIAA0087, FKBP9, MIR148A, MPLKIP, CCDC126, CLK2P1, FAM221A, GPR141, MIR1200, EPDR1, STARD3NL, SFRP4, AOAH-IT1, HYCC1, LINC01446, KNG1, COA1, TMEM41A,
LOC401324, INHBA-AS1, POM121L12, IGF2BP2, EEPD1, HPVC1, SEMA5A, NOD1, MINDY4, INMT-MINDY4, IGF2BP3, FERD3L, TWIST1, TMEM196, MIR3146, POLR1F, VSTM2A, VSTM2A-OT1, TNS3, LOC100506497, DPY19L1P1, SOX2-OT, NPVF, NEUROD6, CYCS,
FASTKD4, PLEKHA8, WIPF3, CCM2, DPY19L2P3, ZNRF2P2, HERPUD2, TRA2A, GSDME, STK31, PALS2, NME8, AOAH, MATCAP2, XDH, RPL23P8, CAPN14, YEATS2, TBX20, KLHL6, DPY19L1, SP4, GHRHR, ITPRID1, PPP1R17,
TTC27, AVL9, LANCL2, DDC-AS1, EGFR, LOC441204, SCRN1, SP8, DGKG, ANLN, NPY, KLHL7-DT, KLHL7, JAZF1-AS1, RIN3, OSBPL3, HOXA11-AS, HOTTIP, HOXA11, HOXA13, EVX1, ADCYAP1R1, TAX1BP1, PRPS1L1, FIGNL1,
DPY19L2P1, OCM, VWC2, ETV5, TRPS1, CPVL, MACC1-AS1, MACC1, PKD1L1, RNF216-IT1, ZDHHC4, INTS15, ZNF853, MIR3147, BMPER, COXFA4, ITGB8, ACTB, FSCN1, FBXL18, MIR589, CD109, EEF1A1, SLC17A5, CDK13,
TPRG1, HIBADH, GRID2IP, FAM220A, RAC1, KDELR2, PMS2CL, AIMP2, USP42, PER3P1, AGR2, TMEM106B, RNF216, AGR3, ANKMY2, SOSTDC1, DDX43, KHDC3L, CGAS, OOEP, MTO1, C1GALT1, SPMIP7, AHR, WIPI2,
SEPTIN7, EIF2AK1, COL12A1, LOC100506804, COX7A2, RNF216P1, RBAKDN, RBAK, RBAK-RBAKDN, ZPBP, PLEKHA6, DPPA5, KHDC1, RPA3, ZNF12, GOLGA5, CT45A3, CT45A2, LINC00486, DDC, SLC29A4, PMS2, DAGLB, MEOX2, KHDC1L,
VWDE, ARL4A, COX8C, LYSET, MOAP1, GON7, UBR7, CHGA, CDC50A, ITPK1-AS1, SWT1, MIR4648, BRAT1, LFNG, AMZ1, GALNT14, CYTH3, RAPGEF5, SENP6, LOC100131257, IL1RAP, CALM1, LRRC72, SCIN, BTBD7,
PAPOLB, RADIL, MIR4656, AP5Z1, MIOS, CHST12, KCNQ5-AS1, TTYH3, SPMIP4, LGMN, TNRC18, MAP3K13, IFI27L1, GLCCI1, IFI27, GPR68, CAPN13, SNX13, COBL, FAM181A-AS1, FAM181A, CCDC197, TC2N, CATSPERB, MMD2,
GNA12, DDX24, OTUB2, HECW1, HTR1B, JAZF1, TSPAN13, MIR548Y, GRB10, IKZF1, NDUFB1, CPSF2, ATXN3, SNORA11B, DGLUCY, PPP4R3A, RPL10L, FOXK1, ELFN1, LINC00642, MRM2, NUDT1, LIPH, MYO6, IMPG1,
SLC25A24, CRPPA-AS1, ICA1, SNORD127, FILIP1, TFAMP1, PSMG3-AS1, PSMG3, INTS1, MAFK, TMEM184A, NPSR1, UNCX, TRIP11, PRIMA1, STEAP1B, BZW2, MIR4655, PHF14, SNX8, DNAH11, STK17A, HMGN3-AS1, HMGN3, ZNF890P,
MICALL2, ZFAND2A, IRAK1BP1, CYP2W1, MIR339, UNC79, ETV1, CREB5, IQCE, ZNF815P, LCA5, ELOVL4, FKBP3, DORIP1, COX19, COL28A1, RPS6KA5, PHIP, KLHL28, AMPH, CARD11, FLJ44511, PDGFA, TPBG, IBTK,
SLC24A4, FOXL3-OT1, LOC442497, FBLN5, TENT5A, RIPPLY2, CYB5R4, LINC00648, GAB1, PRPF39, GPR146, ITPK1, MIS18BP1, PRKAR1B, DNAAF5, TBX18, PRSS35, TTK, MRAP2, FANCM, GET4, SUN1, RWDD2A, GUSBP1, PGM3,
ADAP1, SUGCT, TOGARAM1, SNAP91, CEP162, HDAC9, CNTNAP5, LINC01621, FAM20C, UMAD1, ABCB5, NT5E, ASB2, GPER1, DOP1A, EIF3B, ME1, CHN2, DHX15, NXPH1, UBE3D, SNORD50B, SNORD50A, SNHG5, DGKB,
SYNCRIP, NPSR1-AS1, CRPPA, RASGRP3, SH3BGRL2, BCKDHB, SIM1, POU3F2
